Plasmodium cynomolgi strain London: curated Gene Ontology annotations
Source: UniProt-GOA
Evidence codes: ISS sequence or structural similarity

cytoplasm (cellular component, GO:0005737)
- CSP (Circumsporozoite protein): located in, ISS

plasma membrane (cellular component, GO:0005886)
- CSP: located in, ISS
